GO term: skeletal muscle satellite cell maintenance involved in skeletal muscle regeneration
Species: Sus scrofa
Database: Gene Ontology annotations
Description: Any process by which the number of skeletal muscle satellite cells in a skeletal muscle is maintained during muscle regeneration. There are at least three mechanisms by which this is achieved. Skeletal muscle satellite stem cell asymmetric division ensures satellite stem cell numbers are kept constant. Symmetric division of these cells amplifies the number of skeletal muscle satellite stem cells. Some adult skeletal muscle myoblasts (descendants of activated satellite cells) can develop back into quiescent satellite cells, replenishing the overall pool of satellite cells.
Identifier: GO:0014834
Synonyms: satellite cell compartment self-renewal involved in skeletal muscle regeneration; satellite cell population maintenance
Parent terms: is a maintenance of cell number; part of skeletal muscle tissue regeneration
Aspect: biological process
Evidence codes: IEA electronic annotation

Genes annotated directly (1):
- SELENON (selenoprotein N): involved in, IEA
